Organism: Homo sapiens
Source: miEAA, miRTarBase mature

microRNAs (37):
- hsa-miR-548aq-3p
- hsa-miR-7-2-3p
- hsa-miR-6752-3p
- hsa-miR-548ao-5p
- hsa-miR-5585-5p
- hsa-miR-191-5p
- hsa-miR-4502
- hsa-miR-495-3p
- hsa-miR-3200-5p
- hsa-miR-548bb-3p
- hsa-miR-548ac
- hsa-miR-6727-3p
- hsa-miR-548z
- hsa-miR-3192-3p
- hsa-miR-5189-3p
- hsa-miR-4720-3p
- hsa-miR-7-1-3p
- hsa-miR-4804-3p
- hsa-miR-548h-3p
- hsa-miR-548ae-3p
- hsa-miR-636
- hsa-miR-548ah-3p
- hsa-miR-4722-3p
- hsa-miR-548d-3p
- hsa-miR-30d-5p
- hsa-miR-548aj-3p
- hsa-miR-548ax
- hsa-miR-218-5p
- hsa-miR-30e-5p
- hsa-miR-548x-3p
- hsa-miR-30a-5p
- hsa-miR-5688
- hsa-miR-548am-3p
- hsa-miR-4423-3p
- hsa-miR-30b-5p
- hsa-miR-30c-5p
- hsa-miR-548j-3p

microRNA set: MFAP3
